TG(20:3(5Z,8Z,11Z)/22:5(7Z,10Z,13Z,16Z,19Z)/18:3(6Z,9Z,12Z))
Homo sapiens, Harmonizome dataset HMDB Metabolites of Enzymes

Link: http://www.hmdb.ca/metabolites/HMDB51359
Set type: metabolite
Association: protein-metabolite associations by manual literature curation
Measurement: association by literature curation

Genes (34):
- PNPLA3 (patatin like domain 3, 1-acylglycerol-3-phosphate O-acyltransferase)
- MOGAT3 (monoacylglycerol O-acyltransferase 3)
- PNLIPRP2 (pancreatic lipase related protein 2 (gene/pseudogene))
- PNLIP (pancreatic lipase)
- CEL (carboxyl ester lipase)
- APOB (apolipoprotein B)
- MGLL (monoglyceride lipase)
- CES1 (carboxylesterase 1)
- SLC27A1 (solute carrier family 27 member 1)
- LIPG (lipase G, endothelial type)
- LIPF (lipase F, gastric type)
- P4HB (prolyl 4-hydroxylase subunit beta)
- CD36 (CD36 molecule (CD36 blood group))
- MTTP (microsomal triglyceride transfer protein)
- PNPLA4 (patatin like domain 4, phospholipase and triacylglycerol lipase)
- MOGAT1 (monoacylglycerol O-acyltransferase 1)
- MOGAT2 (monoacylglycerol O-acyltransferase 2)
- LPL (lipoprotein lipase)
- PLB1 (phospholipase B1)
- LIPC (lipase C, hepatic type)
- APOA5 (apolipoprotein A5)
- DGAT2 (diacylglycerol O-acyltransferase 2)
- PNLIPRP1 (pancreatic lipase related protein 1)
- LIPA (lipase A, lysosomal acid type)
- APOE (apolipoprotein E)
- APOA4 (apolipoprotein A4)
- CPT2 (carnitine palmitoyltransferase 2)
- CETP (cholesteryl ester transfer protein)
- CPT1B (carnitine palmitoyltransferase 1B)
- APOA1 (apolipoprotein A1)
- LIPE (lipase E, hormone sensitive type)
- DGAT1 (diacylglycerol O-acyltransferase 1)
- CPT1A (carnitine palmitoyltransferase 1A)
- APOC3 (apolipoprotein C3)
